FADU
Homo sapiens, Harmonizome dataset DepMap CRISPR Gene Dependency

Cell line derived from squamous cell carcinoma of the hypopharynx. (Experimental Factor Ontology, EFO_0002178)

Link: https://depmap.org/portal/cell_line/ACH-000846
Set type: cell line
Association: gene-cell line associations by sensitivity of cell line to gene knockdown
Measurement: relative cell proliferation

Genes (300):
C7orf25, GCGR, IGSF1, ZDHHC9, PPP1R1C, FGF4, CCN4, ZBTB33, DCXR, PPFIA1, STX19, GTPBP1, AKAP14, MYADML2, KCNV1, PLEK, UTS2R, GTPBP2, DUS1L, MCRIP1, DAGLA, SPANXN3, SMARCA1, CD7, TSPAN18,
FN3KRP, ZNF750, CYBC1, LARGE2, RHBDL2, OR10AD1, EVX2, ATXN3, PPP1R27, PROKR1, SOWAHD, PEG3, CDPF1, ANKRD18A, OCRL, NFKBIA, FGF3, GBP6, AP5B1, LYPLA1, CHST1, TMEM255A, PODN, PRR32, FSCN2,
OPRK1, P4HB, SCGB1D4, PDE6G, TRABD2A, CNKSR2, ZNF99, CDC42EP2, GLUD2, SLITRK4, TGFA, PYCR1, TIGD3, GRP, ZNF837, CCL13, SECTM1, OR6Q1, GLB1L3, BEST1, LRRC45, SPRED2, DQX1, OR4X1, SLC38A10,
ZSCAN1, TAGLN2, CD53, BMP8B, CCDC181, SLC35C1, PCSK2, GAL3ST3, SOX17, C1GALT1C1, TCIRG1, CELF4, LAIR1, NRBF2, ZNF665, NOTO, OC90, FOXK2, MLC1, AMPD1, NLRP9, KLHL34, C1orf162, ZNF835, SPANXN2,
ACTG2, KLHL38, SLC16A3, TBC1D22A, ZNF510, RHOXF2B, CD5, RBM5, ASXL3, LRRTM1, ARHGAP8, ANXA13, CTRB2, TEX261, DIRAS3, LCE3C, ZNF572, OR2V1, OR6C75, ARL13B, ATP1B4, KRTAP10-3, OR2A14, ZNF528, DCSTAMP,
CDCP2, MAGEA1, FAM89B, RAB40B, TEX19, OR4D6, LRRC4C, ZNF548, PRR5, RAB42, TMEM190, IREB2, TULP3, TRIM49B, CHRNA1, TDP1, PGLYRP3, OR2B2, CTSW, OR6V1, OR13C4, NPB, UBE2E3, ZNF135, DSTN,
FAM181A, USF1, DCAF12L1, OR9Q2, HOXD9, SLC25A10, COL1A2, FADS2, TTYH1, REXO2, DYRK4, A1BG, EOLA2, LRRTM4, EFCAB5, MYL11, FBXO10, SLC16A8, VWA3B, TTLL12, MRGPRF, NHS, KRTAP10-1, SLC35G6, SEPTIN5,
USP29, ST3GAL1, RAC3, CST6, ACE2, CSDC2, DOK1, CABP2, GTSE1, MYEOV, FAM110B, PRB2, MRPS18C, MUCL1, OR51I2, UBB, TRPM2, RHOXF2, GRAMD4, NCF1, SCGB2A1, ENPP2, MRPL22, AMMECR1L, PDLIM1,
RSRC1, FAAP100, FGF19, PLA2G12A, ACCS, POTEM, OXR1, ZNF17, SKIC2, SNRPA, SORT1, CCDC51, MRPL30, DNAL4, UPK3A, TBX10, HAS2, ZNF658, ETFBKMT, SLC39A13, HPCAL4, NTAQ1, NSUN7, GGTLC1, SYPL2,
OR4B1, KCNJ5, OR5B3, LRFN4, EMB, SLC71A1, METAP1D, EHBP1L1, FBLN5, ASNS, IL40, NLRP8, H2BC18, LHFPL7, NCALD, SHLD1, PCYT2, SLC25A5, CCDC137, RPS6KB2, FHOD3, HBD, MT1G, OR13C5, ZNF749,
DNAI1, LAT, OR6N2, APOBR, PKDREJ, TAFA5, CRYZL1, TACR1, C1D, GSG1L, GPC3, C18ORF21, LYSET, TET3, OR52E4, ST3GAL5, C2orf78, XKR4, GALNT17, TIAL1, F2, CCDC85A, MAPK8IP1, SIPA1, RHOC,
TP53I13, CSNK1D, KCNS2, MOSMO, SMS, TMEM230, TRIM33, OR5A2, CCL14, ZNF329, POM121, APLN, SOCS3, PTDSS1, HTR2A, TMSB10, FRG2C, BRD1, PPY, HOXD3, SLC38A4, SLC25A30, PTGFR, ZNF730, NEK4
